# Postprandial hyperglycemia

Organism: Homo sapiens
Source: Human Phenotype Ontology gene annotations

An increased concentration of glucose in the blood following a meal.

Genes with this phenotype in their diseases (9):
- CACNA1S (calcium voltage-gated channel subunit alpha1 S): Hypokalemic periodic paralysis (ORPHA:681, frequent); Thyrotoxic periodic paralysis (ORPHA:79102, frequent)
- GABRA3 (gamma-aminobutyric acid type A receptor subunit alpha3): Thyrotoxic periodic paralysis (ORPHA:79102, frequent)
- GYS2 (glycogen synthase 2): Glycogen storage disease due to hepatic glycogen synthase deficiency (ORPHA:2089, frequent); glycogen storage disorder due to hepatic glycogen synthase deficiency (OMIM:240600)
- INSR (insulin receptor): Donohue syndrome (ORPHA:508, very frequent); Rabson-Mendenhall syndrome (OMIM:262190); Rabson-Mendenhall syndrome (ORPHA:769, frequent); 1 more
- KCNE3 (potassium voltage-gated channel subfamily E regulatory subunit 3): Hypokalemic periodic paralysis (ORPHA:681, frequent)
- KCNJ18 (potassium inwardly rectifying channel subfamily J member 18): Thyrotoxic periodic paralysis (ORPHA:79102, frequent)
- SCN4A (sodium voltage-gated channel alpha subunit 4): Hypokalemic periodic paralysis (ORPHA:681, frequent)
- SHPK (sedoheptulokinase): Isolated sedoheptulokinase deficiency (ORPHA:440713, frequent)
- SLC2A2 (solute carrier family 2 member 2): Fanconi-Bickel syndrome (ORPHA:2088, frequent); glycogen storage disease due to GLUT2 deficiency (OMIM:227810, 1/3)

Identifier: HP:0011998
Parent terms: is a Hyperglycemia
